GO term: vitamin transport
Species: Xenopus tropicalis
Database: Gene Ontology annotations
Description: The directed movement of vitamins into, out of or within a cell, or between cells, by means of some agent such as a transporter or pore. A vitamin is one of a number of unrelated organic substances that occur in many foods in small amounts and that are necessary in trace amounts for the normal metabolic functioning of the body.
Identifier: GO:0051180
Parent terms: is a transport
Child terms with annotated genes: biotin transport (1); folic acid transport (2); thiamine transport (6); cobalamin transport (2); vitamin B6 transport (1); riboflavin transport (5); vitamin transmembrane transport (9); dehydroascorbic acid transport (11); vitamin A transport (3)
Aspect: biological process
Evidence codes: IBA biological aspect of ancestor; IEA electronic annotation

Genes annotated directly (1):
- ttpa (tocopherol (alpha) transfer protein): involved in, IBA

Genes annotated directly: acts upstream of or within, IEA (9):
- slc19a3.4 (solute carrier family 19 member 3 gene 4)
- LOC100489252 (thiamine transporter 2)
- slc19a3.3 (solute carrier family 19, member 3 gene 3)
- slc19a1 (solute carrier family 19 (folate transporter), member 1)
- LOC100489406 (thiamine transporter 2)
- gc (group-specific component (vitamin D binding protein))
- slc19a3 (solute carrier family 19 member 3 gene 1)
- slc19a3.2 (solute carrier family 19 member 3 gene 2)
- slc19a2 (solute carrier family 19 member 2)

Further genes annotated to more specific terms (28):
- cblif (cobalamin binding intrinsic factor)
- folr1 (folate receptor alpha)
- LOC116411534 (solute carrier family 52, riboflavin transporter, member 3-B-like)
- rbp (riboflavin binding protein)
- rtbdn (retbindin)
- slc23a2 (solute carrier family 23 (ascorbic acid transporter), member 2)
- slc25a19 (solute carrier family 25 (mitochondrial thiamine pyrophosphate carrier), member 19)
- slc2a1 (solute carrier family 2 (facilitated glucose transporter), member 1)
- slc2a11 (solute carrier family 2 member 11)
- slc2a11.2 (solute carrier family 2 member 11 gene 2)
- slc2a11l2 (solute carrier family 2, facilitated glucose transporter member 11-like 2)
- slc2a2 (solute carrier family 2 member 2)
- slc2a3 (solute carrier family 2 member 3)
- slc2a4 (solute carrier family 2 (facilitated glucose transporter), member 4)
- slc2a5 (solute carrier family 2 member 5)
- slc2a7 (solute carrier family 2 member 7)
- slc2a9 (solute carrier family 2 member 9)
- slc2a9l (solute carrier family 2, facilitated glucose transporter member 9 like)
- slc44a4 (solute carrier family 44 member 4)
- slc49a4 (solute carrier family 49 member 4)
- slc52a1 (solute carrier family 52 (riboflavin transporter), member 1)
- slc52a3 (solute carrier family 52 (riboflavin transporter), member 3)
- slc5a6 (solute carrier family 5 (sodium/multivitamin and iodide cotransporter), member 6)
- stra6 (signaling receptor and transporter of retinol STRA6)
- stra6l (stra6-like gene 1)
- stra6l.3 (stimulated by retinoic acid gene 6 protein like gene 3)
- tcn2 (transcobalamin 2)
- zfyve9 (zinc finger FYVE-type containing 9)
